Organism: Homo sapiens
Source: Enrichr library Rummagene signatures
Set type: gene sets mined from supplementary tables of open-access papers
Resource: https://rummagene.com/

Labelled down (64):
- HES6 (hes family bHLH transcription factor 6)
- HNRNPAB (heterogeneous nuclear ribonucleoprotein A/B)
- KANK2 (KN motif and ankyrin repeat domains 2)
- KAT5 (lysine acetyltransferase 5)
- MET (MET proto-oncogene, receptor tyrosine kinase)
- MN1 (MN1 proto-oncogene, transcriptional regulator)
- MNDA (myeloid cell nuclear differentiation antigen)
- NCOA2 (nuclear receptor coactivator 2)
- NME1-NME2 (NME1-NME2 readthrough)
- NME2 (NME/NM23 nucleoside diphosphate kinase 2)
- NME2P1 (NME2 pseudogene 1)
- NOS1 (nitric oxide synthase 1)
- NR2F2 (nuclear receptor subfamily 2 group F member 2)
- NR2F6 (nuclear receptor subfamily 2 group F member 6)
- P2RY1 (purinergic receptor P2Y1)
- PATZ1 (POZ/BTB and AT hook containing zinc finger 1)
- PBX1 (PBX homeobox 1)
- PIM1 (Pim-1 proto-oncogene, serine/threonine kinase)
- PINK1 (PTEN induced kinase 1)
- PIR (pirin)
- POLR2H (RNA polymerase II, I and III subunit H)
- POU2AF1 (POU class 2 homeobox associating factor 1)
- PRKD2 (protein kinase D2)
- PRKDC (protein kinase, DNA-activated, catalytic subunit)
- PROX1 (prospero homeobox 1)
- PTK2B (protein tyrosine kinase 2 beta)
- PYHIN1 (pyrin and HIN domain family member 1)
- RAF1 (Raf-1 proto-oncogene, serine/threonine kinase)
- RB1CC1 (RB1 inducible coiled-coil 1)
- RBM14 (RNA binding motif protein 14)
- RBM14-RBM4 (RBM14-RBM4 readthrough)
- REL (REL proto-oncogene, NF-kB subunit)
- RPS6KB2 (ribosomal protein S6 kinase B2)
- RTF1 (RTF1 homolog, Paf1/RNA polymerase II complex component)
- SAV1 (salvador family WW domain containing protein 1)
- SFPQ (splicing factor proline and glutamine rich)
- SLC9A1 (solute carrier family 9 member A1)
- SMARCA2 (SWI/SNF related BAF chromatin remodeling complex subunit ATPase 2)
- SMO (smoothened, frizzled class receptor)
- SPRED2 (sprouty related EVH1 domain containing 2)
- STAT1 (signal transducer and activator of transcription 1)
- SUB1 (SUB1 regulator of transcription)
- TADA3 (transcriptional adaptor 3)
- TCF3 (transcription factor 3)
- TCF7L1 (transcription factor 7 like 1)
- TEAD4 (TEA domain transcription factor 4)
- TFAM (transcription factor A, mitochondrial)
- TGIF2 (TGFB induced factor homeobox 2)
- THRAP3 (thyroid hormone receptor associated protein 3)
- TICAM1 (TIR domain containing adaptor molecule 1)
- TOP1 (DNA topoisomerase I)
- TRIB2 (tribbles pseudokinase 2)
- TRIM11 (tripartite motif containing 11)
- TRIM38 (tripartite motif containing 38)
- TRIM8 (tripartite motif containing 8)
- UBXN2A (UBX domain protein 2A)
- USP16 (ubiquitin specific peptidase 16)
- VTN (vitronectin)
- WDR5 (WD repeat domain 5)
- WWC1 (WW and C2 domain containing 1)
- ZBTB16 (zinc finger and BTB domain containing 16)
- ZFHX3 (zinc finger homeobox 3)
- ZFP36 (ZFP36 zinc finger CCCH-type)
- ZNF710 (zinc finger protein 710)

Gene list: PMC6547541-13059 2019 1713 MOESM2 ESM.xlsx-PageRank DN-Unnamed 63
Study: PMC6547541
